Relations of Homo sapiens FGF6 in curated interaction databases, through Pathway Commons

FGF6 interacts with FGFR1 (IntAct/BioGRID/HPRD) [PMID 8663044, 14613973, 18199118]; FGFR2 (DIP/BioGRID/HPRD) [PMID 8663044, 11121055, 18199118]; FGFR3 (HPRD) [PMID 8663044]; FGFR4 (HPRD) [PMID 1385111]; KRT35 (BioGRID) [PMID 33961781]; NCALD (IntAct/BioGRID) [PMID 32296183].